Factor: PSIP1 (PC4 and SRSF1 interacting protein 1)
Organism: Homo sapiens
Source: GTRD 20.06
Method: at least one ChIP-seq meta-cluster of the factor in the promoter, -1000 to +100 bp from the transcription start site

Bound genes (839):
ABI1, ABRAXAS1, AC004908.2, AC009303.3, AC012456.2, AC013480.1, AC015909.3, AC021818.1, AC022819.1, AC022966.1, AC026780.2, AC063962.1, AC074286.1, AC078883.2, AC090753.1, AC091057.4, AC092468.1, AC092807.2, AC092807.3, AC099811.4, AC105180.1, AC106864.1, AC108449.2, AC111194.1, AC124067.4,
AC125494.3, AC135048.2, ACAA2, ACADM, ACAN, ACAT2, ACOX2, ACP7, ADAM15, ADAR, ADGRG6, ADRA1A, AFF4, AGL, AGPAT1, AGPS, AHSA1, AJUBA, AL031767.1, AL109811.4, AL121672.1, AL133268.2, AL135902.2, AL157373.2, AL356488.2,
AL358072.1, AL603840.1, ALAD, ALDH1A2, ALDH3A2, ALG9, AMZ1, AMZ2P1, ANAPC7, ANKRD37, ANKRD40, AOPEP, APH1A, APOO, ARHGAP21, ARHGEF2, ARHGEF2-AS1, ARID5B, ARIH1, ARMC3, ARMH3, ATF7-NPFF, ATG14, ATG5, ATP5F1A,
AVPI1, B4GALT3, B4GALT6, BAHCC1, BCL7C, BEGAIN, BIN3, BLOC1S2, BORCS7, BPTF, C19orf12, C1orf198, C21orf58, C2orf69, CA14, CARMIL1, CASP2, CASP3, CATSPERE, CBY1, CCDC137P1, CCDC178, CCDC183-AS1, CCM2, CCNH,
CCSER2, CCT3, CD247, CD2AP, CD300LG, CDC27, CDC42SE2, CDC7, CDK5R1, CDK5RAP3, CDKAL1, CDKN2D, CDNF, CDO1, CDX1, CECR2, CELA2B, CENPO, CENPT, CEP128, CEP131, CEP250, CEP76, CFAP96, CHD3,
CHD8, CHEK1, CHIC2, CHLSN, CHRM3, CHRM3-AS2, CHSY1, CLK1, CLN5, CLTCL1, CMKLR2, COCH, COPG2, COPS6, COPS7A, COX5B, CPEB4, CREB3L2, CRIPT, CRLS1, CSK, CSTF3, CTDSPL, CTF1, CTNNA1,
CXXC5, CYP11A1, CYP1B1-AS1, CYRIB, CYSTM1, CYTH1, DAPK2, DCAF10, DCP2, DCTPP1, DDAH1, DDIT3, DDX18, DDX52, DDX60L, DENND10, DENND1A, DEPDC1-AS1, DHX30, DHX34, DHX8, DIO1, DIS3L, DMTF1, DNA2,
DNAJA4, DNAJC1, DOCK7, DPH5, DRC8, DST, DTNBP1, DTWD2, DUSP5, DZIP1, ECH1, ECI2, EDARADD, EDC3, EEF1A1, EEF1E1, EFCAB5, EFL1, EID2, EID2B, EIF3B, ELP2, ENSG00000116957, ENSG00000145979, ENSG00000151611,
ENSG00000181227, ENSG00000183674, ENSG00000188280, ENSG00000214646, ENSG00000214889, ENSG00000215156, ENSG00000215158, ENSG00000219163, ENSG00000219993, ENSG00000223475, ENSG00000223508, ENSG00000225302, ENSG00000225416, ENSG00000225928, ENSG00000226054, ENSG00000226515, ENSG00000226564, ENSG00000226976, ENSG00000227803, ENSG00000228825, ENSG00000229672, ENSG00000230021, ENSG00000231034, ENSG00000231345, ENSG00000231822,
ENSG00000232068, ENSG00000233099, ENSG00000236200, ENSG00000242041, ENSG00000243498, ENSG00000243568, ENSG00000244158, ENSG00000249096, ENSG00000249209, ENSG00000249365, ENSG00000249916, ENSG00000250536, ENSG00000250666, ENSG00000250727, ENSG00000250910, ENSG00000253227, ENSG00000254929, ENSG00000255819, ENSG00000257191, ENSG00000258944, ENSG00000259581, ENSG00000259630, ENSG00000260782, ENSG00000263369, ENSG00000265818,
ENSG00000266913, ENSG00000267422, ENSG00000270257, ENSG00000270316, ENSG00000270856, ENSG00000271215, ENSG00000271278, ENSG00000272162, ENSG00000272476, ENSG00000276107, ENSG00000276302, ENSG00000278986, ENSG00000279183, ENSG00000283623, EPHA4, EPHB4, ERCC6L2, ERI3, ERLIN2, ERMAP, ESS2, ETV4, EVA1A, EVI5, EXD2,
EXO1, FAM114A2, FAM3C, FAM66B, FARSA, FBXL17, FBXL18, FBXL3, FBXO28, FBXO32, FBXO8, FBXW11, FES, FGD2, FILIP1, FIRRE, FKBP3, FOXJ3, FRS2, FYN, GALNT11, GARNL3, GAS7, GASK1B, GBA1,
GCC2, GCNT2, GDI2, GDPD1, GFI1, GFPT1, GGH, GLRX, GNA12, GNB3, GNB5, GOLGA4, GPC6, GPR137, GPR161, GSTM2, GTF2B, GUCY1A1, GYS1, H3-3A, HASPIN, HBZ, HCG27, HDAC2, HECTD3,
HERC6, HIVEP1, HLA-DMB, HLA-DQA1, HLA-DQB1, HLA-L, HM13-IT1, HMCN2, HMGA2, HNRNPC, HNRNPCP9, HNRNPF, HOXB-AS3, HOXB3, HOXB7, HOXD11, HOXD3, HSPA12A, HSPA14, IBA57, IBA57-DT, IDH2, IFIT2, ING1, ING4,
INO80D, IPO7, IQCH, ITGB1BP1, KANSL1, KANSL1-AS1, KANSL3, KAT7, KCNK5, KCTD20, KDM3B, KIAA1217, KIF6, KLHDC8B, KLHL10, KLHL25, KLHL8, KLRK1, KRT18P13, KRT8P9, LBR, LCA5L, LEPR, LGMN, LIMS1,
LIN9, LINC-PINT, LINC00358, LINC00364, LINC00426, LINC00682, LINC00687, LINC00933, LINC01031, LINC01339, LINC01551, LINC01605, LINC01611, LINC01625, LINC01873, LINC02683, LNPEP, LOC101927687, LOC101929408, LOC102723413, LOC105369187, LOC105379051, LOC107984643, LOC124900369, LONP2,
LOXL3, LPIN1, LRBA-AS1, LRRC23, LRRC37A3, LRRC75B, LRRC8D, LSM6, LTBP4, LYRM2, MADD, MALAT1, MAN2A2, MANEA, MAP1A, MAP3K4-AS1, MAP3K8, MAP4K3-DT, MAPDA, MAPK6, MAPRE2, MAPT, MARCHF2, MARCHF7, MARS2,
MAST2, MAT2B, MATR3, MBD6, MBNL2, MBOAT2, MCM10, MCM8, MCM9, MCRIP1, MED14, MED23, MEF2C, MEIG1, MESD, METTL22, MGRN1, MICAL3, MIEF1, MINDY3, MIPOL1, MIR1302-3, MIR301A, MIR3145, MIR3649,
MIR3688-1, MIR374B, MIR3907, MIR421, MIR4456, MIR4633, MIR4733, MIR5188, MIR542, MIR6130, MIR6508, MIR6833, MIR7849, MISP3, MKS1, MLLT10, MMS22L, MORF4L2, MPP3, MRPL22, MRPL42, MRPL45, MRPL58, MRPS21, MSGN1,
MT-CO1, MT-ND1, MT-ND3, MT-ND4, MT-ND4L, MT-ND5, MT-RNR1, MT-RNR2, MT-TE, MT-TF, MT-TG, MT-TH, MT-TI, MT-TL1, MT-TL2, MT-TP, MT-TQ, MT-TR, MT-TS2, MT-TT, MT-TV, MT-TW, MTA2, MTCO3P12, MTFMT,
MTG1, MTHFD1L, MTND1P15, MTX2, MVD, MYB, MYL11, MYO9A-AS1, NABP2, NAT10, NAXE, NBN, NBPF1, NCAM1-AS2, NCKAP5L, NCOA4, NCOA7-AS1, NDUFC1, NEIL1, NEPRO-AS1, NF1, NFATC3, NFKB2, NFRKB, NOD1,
NOPCHAP1, NR2E3, NR2F2, NRG3, NRGN, NRL, NSMAF, NT5C3B, NTPCR, NUDT12, NUP93, NVL, OCA2, OPN4, OSBPL9, PACS1, PACSIN2, PAFAH1B1, PAFAH2, PAOX, PAQR8, PBX3, PCK2, PCNP, PDE7B-AS1,
PDK2, PDS5B, PER2, PEX14, PEX2, PGM2L1, PGPEP1L, PHF21A, PI4KB, PIAS1, PIF1, PIK3R4, PKD2L2, PKM, PLA1A, PLA2G6, PLEKHH3, POFUT4, POLR3H, PPFIBP2, PPM1G, PPP1R27, PPP2R5E, PPP4R2, PPTC7,
PRCC, PRDX1, PRKAG2, PRKAR1A, PRPF18, PSIP1, PSMA4, PSMB5, PSMB6, PSMD1, PSME3, PTPN13, PTRHD1, PYCR3, R3HDM2, RAB13, RAB33B, RANBP17, RAPGEFL1, RARS1, RBBP9, RBCK1, RBM33, RBM34, RBM8A,
RCOR3, RDH11, RERE, RESF1, REV3L, RGCC, RGS12, RHCG, RHOQ, RHOU, RIOK3, RMI2, RMP24, RN7SKP43, RN7SL108P, RN7SL254P, RN7SL336P, RN7SL395P, RN7SL418P, RN7SL535P, RN7SL749P, RNA5SP18, RNA5SP194, RNA5SP283, RNA5SP72,
RNA5SP86, RNU1-89P, RNU4-27P, RNU6-1061P, RNU6-1067P, RNU6-1102P, RNU6-213P, RNU6-225P, RNU6-363P, RNU6-416P, RNU6ATAC22P, RNU7-79P, RNVU1-33, RNVU1-34, RNY1P5, RPL10A, RPL21P111, RPL32P22, RPL34, RPL7AP42, RPLP1, RPRD2, RPS15, RPS20P28, RPS27A,
RPSAP52, RRM2, RTP3, RTRAF, RUFY1, RUVBL1, SALL2, SASH1, SBF2, SCAMP3, SCAPER, SCARNA2, SCAT2, SCTR, SDCBP2, SDHA, SEM1, SEMA3A, SEMA3C, SEMA4F, SEMA4G, SENP8, SEPTIN8, SERAC1, SERBP1,
SERTAD3, SERTAD3-AS1, SETD2, SF3B4, SFXN4, SGO2, SIDT2, SINHCAF, SKA2, SKAP2, SKIDA1, SLC12A9, SLC17A1, SLC22A23, SLC25A16, SLC25A20, SLC25A3, SLC25A33, SLC2A3, SLC35B4, SLC38A6, SLC39A10, SLC41A3, SLC4A5, SLC6A15,
SLC7A6, SMAD1, SMAD1-AS1, SMAD5, SMC1B, SMIM12, SMURF1, SNCAIP-AS3, SNX2, SNX29, SNX6, SNX9, SPATA24, SPATS1, SPATS2L, SPG11, SRSF11, SS18, STAG1, STARD3, STARD7, STAT1, STAU2, STAU2-AS1, STK38,
STMN1, STMP1, STOX2, STPG1, STX18, SULT2B1, SUMO1, SUOX, SVOPL, SYN3, SYS1, SYT1, TACSTD2, TAF4B, TAF6, TAGLN2, TARDBP, TARS3, TBC1D13, TBC1D2B, TBC1D32, TBC1D3P7, TCEAL1, TCF24, TCP11L2,
TFAM, TFAP2A, TFG, TFRC, THAP4, TIAM2, TIMELESS, TIMM44, TIMMDC1, TKTL1, TLCD5, TLK2, TM2D3, TMEM14B, TMEM169, TMEM184B, TMEM248, TMEM60, TMF1, TNFRSF1A, TOMM20, TOP1MT, TP53BP2, TPI1, TRAF3IP2-AS1,
TRAM2, TRAM2-AS1, TRAPPC11, TRAPPC3L, TRDMT1, TRIM2, TRMT11, TRPC1, TST, TTC39A, TUBA1B, TUBB2B, TXLNA, TXLNB, TXNDC15, TXNRD1, UBC, UBE2E1, UBE2Q1, UBE2Q2P1, UBL7, UBR2, UBR3, UBR4, UCHL3,
UMPS, UNC45A, UPF3B, UROD, USP28, USP33, UTP6, UTS2R, UVRAG, Vault-3, VCAN, VOPP1, VPS28, VTRNA2-1, WAC, WDR11, WDR11-DT, WHAMM, WNT5B, WRAP73, WSB1, WWOX, XIAP, XPA, YBX1P9,
YIPF1, Y_RNA, ZCCHC8, ZDHHC22, ZKSCAN4, ZNF138, ZNF143, ZNF304, ZNF48, ZNF623, ZNF767P, ZP3, ZPLD1, ZSCAN26
